Organism: Arabidopsis thaliana
Source: AGRIS AtRegNet (part 5 of 6)

DAP-seq targets, PMID 27203113, continued:
MAP2B, UBP1, AT5G20370, SMZ, AT1G62850, NCED9, AT1G49200, WOX8, AT5G45200, ACD2, CSD2, REV, AT3G50810, MUG8, AT5G53775, NAC080, AT2G25730, FBS2, AT2G22210, AT3G13770, AT2G13690, AT1G32030, AT1G67300, CNGC11, AT2G25975,
AT4G22520, AT1G23390, AT5G39532, MAPKKK14, AT3G18210, AT1G69860, RCD1, AT5G50801, AT1G22560, AIR3, AT5G06610, ANL2, AT2G04340, AT1G65585, AT1G62181, LACS8, GSTU11, AT2G39415, AT1G36580, AT1G77765, AT1G01130, MIR172b, NCED2, GAE1, AT5G10570,
AT5G48610, AT2G34140, WRKY27, AT4G04410, IAA11, AT2G36710, AT5G59130, HIRA, AT3G05760, CLE18, KCS18, SRS3, AT4G06612, RCA, UBC5, AT1G19660, HA11, HOS10, RIC7, AT5G51530, AT1G26916, AT1G05710, AT4G14743, TBL14, AT1G15600,
SNC4, Tic62, AT4G14165, AT1G75580, AT1G49210, MBD9, CES101, AT2G05580, LPP4, FBA4, AT5G42660, AT2G42955, AT1G77855, LHCA4, AT3G49551, AT3G42320, AT5G62576, SPL5, QSOX1, AT5G42645, AT5G42203, AT2G36500, XYLT, AT4G11385, HSL1,
ZIFL1, AT4G39110, TRE1, AT4G22285, AT1G09110, AT3G30737, AT1G29320, AT2G02050, LHCB4.1, AT5G14790, AT2G10670, AT4G06571, SPDS2, AT4G29710, AT3G60980, UMAMIT42, POLH, AT2G19290, AT2G12640, AT5G37080, AT1G29195, AT5G40000, CYP97B3, AT5G10780, GLP7,
AT5G47180, TIN1, AT2G36370, AT1G05577, AT2G41480, AT2G47380, SFR2, AT4G39700, BAS1, AT1G45150, ATL63, PFK1, PTL, AT3G44150, LCR46, AT5G40316, AT1G17145, AT4G04547, D27, ABCG40, BSK1, AT3G54804, AT3G16180, AT4G08090, AT1G68820,
AT4G08860, VHA-A3, AT3G30345, SIGA, LCR39, PEPR2, AT5G26730, IBH1, AT4G28775, SUT4, AT5G03775, AT2G07835, PLC1, AT3G44160, LCR13, AT5G48360, AT2G04050, Hop2, MYB108, GulLO3, AT5G46730, AT1G48610, AT5G59390, AT5G41100, AT1G51355,
AT2G17110, AT3G15450, AT3G02290, AT3G58110, AT5G23430, ATXRCC1, AT5G35720, PRK2A, DPE2, AT5G03890, AT1G50410, SQE2, AT1G64050, AT1G68430, AT1G31490, AT4G32820, AT4G12917, AT5G51150, AT1G44120, bZIP5, AT1G12720, AT1G31780, AT2G42450, ARF6, SQE3,
RFI2, PAB2, CIPK7, AT5G28497, AT3G61389, AT2G19540, APG9, AT4G02410, AT4G17610, MYB305, AT5G61990, AT5G09780, MYB40, AT4G18690, CYCT1;1, SRT2, NUB, ACA4, AT1G54410, AT2G06980, AT1G29715, AT4G19925, MYB65, AT5G37230, AT5G37270,
AT4G17998, PDLP7, AT4G02055, AT5G17390, AT5G39940, bZIP2, ESC, AT1G50325, AT1G36105, AT2G33796, MPK20, AT3G27025, AT1G12330, ARD3, AT2G32340, AT4G10550, AT5G38170, AT3G25850, AT5G13260, ABIL1, AT3G44510, SUS3, AT4G15650, LACS9, IQD18,
AT2G02370, EYE, AT1G18810, AT5G22080, AT4G12750, AT2G28660, AT1G43150, AT1G07030, AT1G68735, AT1G52696, SPL15, AT1G41825, RUS4, AT4G22400, AT3G43850, CID3, AT1G42450, AT3G04855, AT1G11060, AT3G47675, AT2G20420, AT2G13463, AT1G56100, MIR863, AT2G37100,
PFT1, TRM11, AT1G56680, AT5G62960, AT1G53440, AT3G57950, MOS4, PLDGAMMA1, KAT3, DMT2, AT2G22426, AT1G20270, AT5G02550, SUS1, HAT3, AT2G04250, AT2G01410, AT3G62820, AT5G40860, AT3G54550, PFK5, AT3G51360, AT3G52748, AT4G13720, AT5G24970,
AT2G36792, AT1G04880, AT5G66710, AT5G57720, AT1G23940, HUB1, AT5G36937, AT3G42792, PDE331, ACA8, AGD9, AT4G35120, CYP81D1, AT4G08510, DIR1, AT4G09580, FMO1, AT5G38035, AT4G29690, AT1G62301, AT5G66770, AT1G15630, AT4G37080, AT4G01460, MIR870,
RNR2A, AT3G03000, NAC069, COL2, AT1G43980, AT1G04670, TEL2, AT3G17850, AT5G35732, AT5G40070, AT2G25100, AT3G29772, ATNTT2, ATI1, EIF4A-2, AT2G07080, AT3G28870, FAD2, HEME2, TRP1, AT5G11220, UGT85A1, AGL21, AT2G40620, AT4G08120,
AT1G26160, AT1G72800, AT2G21570, AT5G22210, AT4G28706, DAR7, AT1G56150, AT3G15534, AT1G04800, C/VIF1, AT4G04530, AT1G66235, PLDP2, AT1G10690, AGL94, AT1G10747, AT3G01870, Haspin, ERF4, NDT2, EME1B, BBD1, AT3G43670, AT1G44010, AT1G66130,
AT1G57770, AT5G37220, AT2G34530, AT1G78095, SULTR1;2, AT2G26882, AT5G49380, HB-7, AT5G03230, NAT7, BAM1, AT1G47578, AT5G29033, SGR9, AT1G28580, AT3G43050, ABCG39, SCRL20, AT4G26630, SOG1, AT1G28002, CRK24, POR C, AT4G38480, AT3G61420,
AT4G27360, AT1G36190, AT1G06990, AT4G26940, DML2, AT5G36080, TRO, AT3G26539, AT4G38930, MPK1, AT4G03380, SGP1, AT2G31902, HEXO3, ING1, AT5G65170, AT1G01730, EMB3147, AT4G10220, AT4G23520, CLT1, AT4G20300, AHL18, AT5G01365, AT1G49730,
AT5G49370, WAVH1, CSTF64, PHL1, UGT71C3, AT3G31310, PP2-B5, BIN2, AT1G60230, AT2G22200, AT5G40800, AT3G62060, AT2G03770, AT4G07850, EXO70H5, LCR37, AT3G11280, MIR394b, AT3G21680, AT5G37476, SSN2, PRORP3, AT1G78265, AT5G64190, LAC1,
AT2G38840, AT2G47960, AT3G30580, AT2G07710, AT3G21670, AGL18, TBL2, NAC103, AT1G50760, AT3G23870, AXS2, AT5G61412, AT1G15370, AT4G39060, CYP71A27, AT4G08039, AT3G62070, AT5G13880, ARF11, AT3G59170, AGP4, AT5G46670, IAA2, AT3G15080, AT3G48510,
AT1G17150, AT5G41550, AT2G31345, AT1G61575, AT4G07693, AT2G14510, AT5G32569, AT3G28915, GPX5, AT3G47570, SOL1, AT4G39195, AT2G15580, FUT3, AT5G54410, AT3G10185, AT2G02630, ER, AT1G03640, AT3G03770, AT4G23380, AT5G60190, MAP65-9, NRT2.6, AT3G49220,
AT1G80510, XLG1, AT2G44940, AT5G55855, AT1G18070, AT5G19485, AT1G10090, AT1G29030, ISA3, CYCA2;4, AT2G34000, AT5G46850, AT1G34470, HDG3, SADHU1-2, AT2G02515, AT5G37570, PRN, AT1G49470, IAA16, AT3G55860, AT1G50880, AT3G26380, AT3G43146, AT4G33280,
AT5G38910, AT3G09830, QWRF3, PDCB1, AT5G28920, LD, AT4G06636, AT3G54510, CNGC1, ARF1, AT5G51320, AT5G21280, KUP5, AT3G57930, UGT76C2, HXK2, ChiC, AT3G01300, AT1G55820, UGE3, AT1G17410, AT2G04700, AT1G59790, LON3, AT1G25500,
AT5G25615, AT5G01175, AT5G44290, ATMPK13, AT2G19582, AT2G17036, AT4G27350, POL, BIK1, HEC2, AT2G12730, DYW1, AT4G04680, AT3G26511, RSL2, AT5G15120, MYB23, AT5G48690, AT1G14990, WRKY17, SDR2, AT2G43300, AGL77, AT5G50900, PP2-A2,
TIFY7, AT4G02405, THY-1, AT5G21378, ORC3, AT3G21710, GAE5, NSP1, TIM23-1, MKP1, CHX3, SERAT2;1, AT3G44274, CSLA10, AT3G14395, SPA3, AT4G11170, AT2G07160, AT4G11320, AT5G46160, AT1G66940, AT4G18425, IRX6, NIK2, AT1G13030,
AT5G35525, AT5G34847, AT1G56320, NAC097, EXO70B1, ILP1, ftsh9, SWEET4, SAP18, AT1G73875, AT1G03070, PDLP3, AT1G48570, AT4G15460, AT1G48830, ENODL5, AT2G24300, CYP82F1, MPK17, AT1G76250, AT1G47690, AT1G23790, EVE1, AP2, PARP2,
MYB4, AT3G30390, AT5G45650, GLUR2, AT1G09040, VPS24.2, HDA9, AT1G50080, AT3G15480, ETR2, AT1G19480, AT5G44220, AT4G08910, AT2G24750, AGG2, PSK6, AT1G42852, CDF3, AT5G48200, PHR1, AT1G64100, AT4G08730, AT5G23908, AT1G42705, AT1G53660,
SEC6, AT1G55800, CYCP4;1, AT3G15430, XTH31, AT5G53680, AT3G15260, AT5G54661, AT5G43410, AT2G45670, PYL6, YUC5, WAKL1, AT1G30016, AT1G32460, ROS4, HCT, MYC3, AT1G74140, CYP78A5, GRP17, PIL2, AT4G06548, USP, AT1G45010,
AT3G53611, AT4G09770, AT1G30030, AT5G56040, AT2G41960, AT5G06360, AT3G43575, AT3G22870, AT3G60210, AT5G18920, AT3G46630, AT5G47830, Tic32-IVa, AT1G58110, AT5G59770, PSKR2, AT5G42140, AT4G13790, AT1G52700, AT5G61190, PP2-A13, AT2G13706, AT1G02810, PRR3, AT3G44820,
AT3G07290, AT2G03930, AT1G30050, AT3G20260, AT1G76550, AT1G36360, SIR, APG8A, AT3G27520, ATJ1, AT2G40120, HSFA8, AT1G44830, AT4G10201, XK-1, PKR2, AT3G14120, AT4G08262, GASA1, SAG18, FRO6, GGPS2, NIP4;2, AT2G22650, AT5G07490,
AT1G67700, FKBP15-2, AT3G61950, hemb2, AT5G35960, AT2G34310, SNAP33, AT3G18930, AT3G23470, AT5G38510, AT1G15160, GrxC5, AT3G29220, AT4G08270, SHV3, AT1G37037, AT2G47500, AT1G35630, AT3G07200, AT1G67890, LURP1, AT5G56050, PPCK1, SIM, AT3G30220,
AT5G09463, AT1G03743, AT3G43150, AT2G14420, AT5G57120, AT5G27603, AT3G29120, AT1G59740, ACYB-2, AT1G49990, AT2G03490, CRF11, AT3G14780, AT2G15020, AT2G10980, AT2G07716, AT1G29530, AT2G07300, AT5G40710, AT3G50400, AT1G51830, AT2G41451, AT5G66820, PAD3, AT3G30640,
PDE338, AT5G09380, AT1G69252, HXK1, AT5G22620, APD1, AT4G08630, FTSZ2-2, AT5G60750, AT1G52300, AT2G14600, DRM3, E12A11, AT2G06830, ILL6, AT2G26620, AT3G46086, UBC11, AT3G63460, AT5G35738, AT5G37478, AT4G03540, AT5G37440, AT2G17525, AT3G57310,
PGM2, AT1G24145, AT1G75510, ADF7, AT1G16770, ASL15, AT1G61750, AT2G35612, PEL1, PP2-A10, AT2G41730, AT5G05010, NAKR1, AT5G60700, BBM, AT5G61800, AT1G29080, AT1G42420, MIR165b, AT2G12440, SK7, AT3G06995, NAP, AT3G19895, P5CS2,
MYB78, AT1G42350, AT1G28190, BEL1, LAP6, AT3G27390, AT1G47465, EDA6, AT2G25735, AT5G23575, AT1G27330, SCPL9, AT1G66890, AT1G70900, AT3G13370, AT2G19160, AT4G20210, AT4G26120, PUP2, AT5G48140, scpl39, MYB59, COP1, AT4G33550, AT5G56369,
AT4G35750, AT5G39870, HB31, AT5G26015, CYP705A28, ATL43, AT3G23930, AT1G52540, EMB2813, AT4G36440, CHR4, AT1G33890, AT1G66330, AT1G61840, AT5G67265, AT1G17820, AT3G05545, AT1G73390, ERF-1, AT5G59480, CID9, AT3G50755, AT3G62650, GRF2, AT1G56220,
CYTC-1, AT4G33170, FIP37, AT1G44030, WHY1, AT3G21920, AT4G23730, CYP71A25, AT7SL-1, NUDT4, AT1G72180, AT4G01700, AT3G33293, AT5G26220, AT1G50732, MIR866, AT3G23650, AT2G01130, SRS5, SCPL45, AT1G23230, AT1G67350, AT2G42640, AT5G06370, AT2G07220,
AT4G25160, ATA1, AT4G36230, AT3G29792, AT2G44850, RanBPM, AT4G34690, VPS26B, AT5G35735, MIR167a, ATNTH1, UMAMIT12, AT4G28960, AT5G50915, SRF3, WAKL10, AT5G31412, AT3G24490, AT4G36105, AT3G28280, AT3G51580, IQD19, AT3G50376, AT5G53730, AT1G40091,
AT4G28940, AT3G45730, AT1G70810, AT1G09580, AT1G80620, PDIL1-5, AT4G16750, GATA26, AT2G02330, AT1G64450, TCP2, AT4G06700, TIM17-2, RPB5E, AT5G27902, HDA14, MAN7, AT4G37550, AT5G48730, ABCG32, AT4G02655, GGR, AT3G05160, MTACP-1, AT1G01225,
AT5G08075, AT2G35880, AT2G01810, AT3G42940, AT3G50590, AT1G12380, AT2G23160, REV7, AT5G03590, CYP79B2, AT5G17500, B73, AT3G39230, AT5G25820, CIPK25, TBL22, AT3G30839, AT5G66560, CPK6, AT1G08050, AT3G30370, AT1G27135, AT3G42220, AT2G24250, PLIM2b,
PNG1, AT5G09461, BAS, AT2G07790, AT5G46010, AT5G52840, CRK1, AT3G17830, OTP43, AT4G20190, ELF4-L2, XGD1, AT5G25470, SYTB, AT1G55525, AT5G26673, HVA22A, TTN1, AT3G21770, PORA, AT5G46915, AT3G04590, AT5G03140, AT4G13780, MYB9,
AT3G15570, ENDO2, AT5G05140, ACS6, AGL90, AT1G10020, BSK3, AT1G59630, AT1G53070, AT1G43665, RPS18C, AT5G46530, AT5G19960, AT4G22990, AT1G79470, MIR851, AT5G06278, AT5G14920, AT1G03350, AT3G24480, AT2G47740, AT5G37870, CYP77B1, AT5G28495, EMB1303,
AT5G23970, AT1G33835, PIN4, AT3G29265, GSH2, AT2G30670, AT1G65342, RAC10, AT4G08190, AT5G12280, APC2, AT2G14290, AT5G41750, AT5G50070, WRKY35, AT1G75460, AT4G27640, MYBC1, AT3G03930, AT2G40420, AT1G21830, AT3G15910, AT1G59660, AT2G28625, CYP86B1,
AT5G43535, AT1G52825, RALFL22, OCT2, BSK2, ATLIG4, PANC, IRX14-L, CYP86A1, AT5G41605, AT1G47405, AT4G32160, AT3G26930, FACT, AT2G43235, AT1G75810, AT2G01023, AT1G71900, AT1G75800, MEKK1, PAP3, ABCA3, SDG25, AT4G11450, DIM1A,
PDIL5-3, AT2G24040, MP, AT2G41800, AT1G68710, PMEAMT, AGP14, DUF6, AT1G63250, AT5G28698, AT1G63750, AT4G37380, AT1G65270, AT3G55070, SK15, AT4G33985, AT1G77095, AT1G77840, AT4G34750, SHS1, AT1G19420, PXMT1, AT3G56470, AT2G32190, GALS3,
ERF7, emb1692, CCS52A2, NRPC2, AT1G51080, AT5G13950, AT4G15080, AT5G17847, AT1G43763, AT5G04650, SDH1-1, AT4G08652, AT1G31840, UPL7, AT4G09170, AT1G78060, AT2G15710, AT1G72890, LRP1, ABCG26, AT3G02820, AT3G31360, ABCB9, AT4G22800, AT3G42722,
AT3G11930, PUB22, AT5G45920, AT1G78810, SADHU3-1, AT5G57840, AT3G23090, AT4G32000, AT3G63233, AT5G07620, PRS2, AT5G34930, AT1G35350, PLDDELTA, RAT5, AT3G07950, FAC1, ABCG14, eEF-1Bb1, AT3G05727, CYP98A9, AT1G71866, CYCD3;3, ABCA9, CLE26,
AT3G48425, GAUT1, ECA3, AT4G08092, TMT2, AT3G11673, AT1G20400, PLP8, AT4G13160, LPAT2, ECT3, AT1G53625, mMDH1, AT1G30630, AT5G37540, SPL8, AOC4, RK1, CHUP1, TIL1, AT1G36210, AT1G26320, AT2G06570, AT1G34090, NCRK,
AT5G25770, AT1G72416, AT3G26614, AT2G31620, AT3G43880, TGA1, AT5G24190, AT1G30250, AT1G63520, AT1G74820, AT2G21190, AT3G23760, CYP702A5, AT2G21860, AT3G57280, ERL1, AT5G22760, TOP1BETA, AT4G35905, FOA1, AT5G16660, AT3G57580, XTH10, SLY2, FP6,
AT2G07310, AT5G59732, AT3G51180, AT5G49525, AT1G58120, AT2G44210, AT2G23950, AT1G56670, GUS2, FOP1, AT1G06330, AT3G49832, AT1G20390, AT2G29010, MAP65-7, PLAT3, AT3G47680, AT2G23390, AT1G21300, AT2G13705, AT1G21800, AT4G38790, AT3G42850, AT5G24320, RPL23AB,
AT1G14460, D-CDES, AT1G28180, AT3G23910, AT3G42160, AT5G07400, AT1G75090, AT3G12130, NADP-ME2, AT3G17400, AT1G12938, AT5G40348, AT1G01073, TINY2, AT5G35580, AT4G20095, AT3G02890, AT1G17200, TOE2, AKR4C8, AT5G65687, AT2G45360, WRKY29, AT2G18670, CER10,
DCP5-L, AT1G15290, MIR166c, AT5G30060, AT3G44171, AT4G35070, AT4G02910, PnsL1, AT4G34660, CRT1, GLP5, AT3G07840, AT1G36660, AT5G57830, ESD4, AT3G09440, VOZ1, AT3G32902, AT5G22310, AT5G13030, YY1, PRPS20, AGO6, iqd9, RAV1,
AT1G68340, PSRP4, AT3G21965, BCCP2, AT5G39850, AT2G32910, AT1G62490, PUB25, PUR7, AT3G21620, AT1G10652, RIK, ROXY2, AT1G24530, GSR2, AT5G52410, AT1G66173, AT2G43445, AT3G03290, AT1G03820, AT1G63070, CYP72C1, AT3G59880, AIG1, GATA1,
AT3G22850, BON2, AT3G03776, AT5G02910, LOV1, ADS2, CSLB06, MEE57, AT5G02680, AT4G01350, AT5G48860, PP2AA3, AT3G58050, AT1G62310, AT4G19180, ABS2, AT1G23149, AO4, AT4G35140, AT3G18860, AT2G14440, AT4G37608, AT3G27886, AT4G33070, AT1G76610,
DSI-1VOC, AT5G01700, AT3G22080, AT1G16670, CYP711A1, AT1G49475, EMB2794, AT5G55830, AT1G35950, DFL1, NAC096, AT4G11390, AT3G28715, PUR5, AT1G19320, SDH4, LINC1, TBL34, AT2G32415, SWEET8, SKS6, AGP21, AT5G09210, AT4G16140, MAD1,
AT4G13990, TRIP-1, SMC2, AT3G59230, AGO1, AT1G18160, AT2G18270, AT5G48800, CLPR4, NAC100, SRF2, AT3G01860, AT1G15430, AT2G11870, ATL3, GC6, WDR55, AT5G04780, SVL2, XTH33, AT5G51510, AT1G76880, AT1G02630, FHL, AT5G14210,
AT2G26450, AT5G59740, TRM27, MLO7, AT1G51910, GLR2.9, AT5G24460, AT2G31140, AT3G05900, AT3G06450, AT4G03590, STK, ABCI10, AT2G40765, AT4G02450, AT5G56975, AT2G19060, AT5G52547, AT1G19086, HOS1, AT1G33340, AT4G30940, AT5G52965, AT3G51050, AT2G05270,
AT1G07210, ATARD2, AT1G48780, AT5G19130, AT2G28280, AT5G35932, AT4G14622, AT2G02680, AT1G73510, AT2G39000, ACO2, PARC6, AT4G11160, RTFL21, AT5G24890, AT4G31280, MAB1, AT2G19920, AT3G06670, AT1G48290, AT1G60300, AT2G26780, PAP17, AT2G29910, AT2G29810,
MEF29, NHL25, AT1G42525, ITPK4, AT2G07788, AT3G47800, GID1C, AT2G20723, AT1G01240, AT4G27560, AT3G53630, AT1G22570, AT5G14910, LAF1, AT3G03590, nMAT1, AT3G53890, AT3G12340, AT1G71828, AT3G61490, AT2G01210, CKX6, AT2G27710, ZIP5, ABI2,
AT3G45490, PSD1, AT4G21910, MAD2, STOMAGEN, AT3G23390, AT3G59540, AT3G30803, AT5G52530, AT5G45060, U6acat, PMI2, AT1G14270, UBC27, AT5G39770, AT4G36470, AT4G24590, AT5G14710, EXO70H7, AT1G21730, AT3G55600, SBT5.4, PUP5, EFS, GRP23,
AT1G35330, AT2G26030, EDA2, RLP52, TBL24, MIR408, AT1G17090, AT4G07786, AT2G47390, AT1G54400, AT1G67150, KNAT6, NAC014, SAB, PRS, CYP87A2, UBC1, AT5G32605, XTH16, NAC036, AT5G21110, AT2G31700, TCP8, LCR, AT4G35360,
CYP97A3, AT1G56415, AT4G00893, VIP4, LPA19, AT3G60700, AT1G70280, AT2G23360, RSH1, AT5G25757, MOS14, LOG6, AT3G61820, AT1G48900, AT5G64690, AT2G24761, AT5G52750, DXR, AT1G36933, AT5G52890, NSH5, AT1G44542, AT2G27790, AT4G39360, AT1G63320,
KLCR3, AT3G24542, AT1G71480, AT1G23040, SSI2, AT5G28525, TGG2, CPI1, AT4G27220, AT3G44810, IRX15-L, VPS34, MEI1, AT5G63260, AT5G07380, LEW1, AT1G70110, AT5G10730, ARAC9, AT3G15140, AT2G46200, PK1B, AT5G58680, PUM15, AT5G18550,
AT3G13350, AT1G66430, SLAH3, AT4G34400, AT2G16594, TT7, HMG2, KCS21, AT5G15300, AT4G27250, BGLU24, MEE11, AT4G17740, AT1G42650, AT5G16280, NAC041, AT5G35950, AT4G25660, PYR1, AT3G23600, AT4G22290, MYB92, AT4G12410, AT2G33400, RBP47C,
AT1G16170, AT5G58375, CLC-A, MAPKKK7, AT2G47820, NF-YB6, STP6, CYCD3;2, AT5G06805, AT4G34065, STY2, AT3G20557, AT5G11010, AT3G43240, NRT1.5, HDT4, PDF2.5, AT4G18282, AT4G13690, AT5G41180, MYB34, PEX22, AT4G14980, UFO, AT5G56100,
OBE1, AT5G55600, AT1G49310, CCT1, CBL10, AT3G56050, AT5G33715, AT1G52820, AT5G11250, AT1G04171, AT4G21140, AT1G14070, SCA3, AT3G15970, AT5G67290, MCM3, NPC3, AT3G60170, AT3G60260, AT5G26150, AT1G72580, LUL4, CKX7, ECT9, AT5G04267,
CYP71B20, AT4G31430, HVA22J, AT5G18700, AT1G63230, AT3G28650, AT1G69610, AT2G05915, AT4G14990, AT5G31092, AT1G35710, DPA4, AT3G27950, sks10, LCR30, AT4G09300, AT2G28315, AT5G56220, AT2G30060, AT4G18840, AT2G37440, AT2G10230, AT2G43865, AT3G54830, NERD,
AT2G33170, AT5G03380, AT1G14630, PRMT4B, AT5G47060, AT1G16000, RDUF2, RAD9, AT5G38440, IDD1, AT3G13226, MYB77, VHA-A1, AT1G55700, AT5G66440, AT4G08640, AT3G31365, AT2G39850, AT4G22020, AT1G23440, AT5G12400, AT5G57500, AT2G19240, AT4G15640, GIK,
AGO9, CAX4, AMY2, AT3G49950, AT5G05190, AT3G19790, AT1G31900, AT1G80020, AT1G37110, TLP4, AT5G16740, AT4G27435, AT2G40290, CYP79B3, AT5G11780, AT4G40050, AT1G23710, AT1G33170, AT5G20045, AT2G07170, AT3G57780, AT4G21437, AT2G06125, AT4G19160, AT5G40970,
AT2G07110, AT1G75890, AT2G05647, AT3G54940, TIL2, AGG3, UKL3, AT5G57860, LCAT3, AT1G49850, TRFL8, FATB, AT2G43140, AT4G08033, PFK3, AT5G22470, AT4G37280, AT2G26455, AT2G10250, SRO3, AT2G20595, AT1G78620, GNC, ATVPS33, AT1G36675,
AT4G31000, UMAMIT25, AT1G34560, AT1G06810, AT3G51710, ARAD1, PMAT2, RPL10B, AT1G56090, REF6, GID1B, AT3G16280, AT1G65490, LUP5, ZTL, AT1G02391, AT1G08220, RBCS3B, AT3G45256, AT3G20640, AT4G16540, UBP18, AT5G25340, CBL1, AT4G10500,
NUDT8, AT2G10802, AT2G22180, AT4G08151, AT3G43820, AT3G58020, AT5G28940, AT2G01560, AT1G79720, NFU1, SKIP2, DREB2B, AT5G20120, AT3G43450, LOG4, AT1G43895, CCT, TET14, NUDT16, ATL8, AT2G25320, RLF, AT3G16940, AT1G45170, AT1G36485,
AT4G11040, AT5G07685, AGP5, AT3G27220, TT1, AT4G39750, AT2G39420, GH9C2, CLE17, FAO3, AT4G12090, AT4G16560, ARF4, AT5G59662, AT3G22810, AT1G30260, AT1G15930, AT5G57580, NCED5, NAC077, AT1G43387, AT5G44080, AT5G42280, GPAT1, AT5G01200,
RIN4, SYD, AT3G50520, AT3G05600, AT4G25690, WRKY47, SEC1A, DRT100, AT1G37080, SIGC, PFD6, AT4G32130, AT1G77640, AT5G66550, AT1G02080, SOS1, AT2G36950, AT1G13200, CPK2, COI1, AT1G20967, BGAL12, AT4G27890, AT3G54410, AT1G33475,
AT5G24210, AT5G37790, AT3G27809, AT5G58150, AT1G10417, PI-4KBETA2, LCV3, AT1G21350, AT5G23460, AT2G24165, AT4G11030, AT1G54095, AT3G45446, AT1G35660, AT1G58248, TPD1, ALDH2B4, SEH, AT1G77020, AT4G02540, AT5G53500, UNE4, AT3G29034, PDCB3, AT3G27340,
AT5G57200, AT3G59310, AT2G36355, AT5G22270, AT2G18600, AAE17, AT3G20898, AT1G30740, AT1G33160, BG3, EP1, AT1G75060, ABF1, sks4, AT4G31248, AT3G11120, FLS1, AT4G16024, AT5G66240, MIR393a, AT1G76800, ACT1, AT5G36090, AT3G43890, PPa2,
UBQ10, AT5G27340, AT2G30560, AT5G26617, AT2G31540, ENDO5, AT3G09510, AT3G51620, AT1G21990, AT2G31432, TMK1, AT3G30150, HHP1, PIN6, AT2G40200, AT2G05600, AT5G58920, GAUT12, BT4, AT2G05560, DGL, AT2G16690, AT2G42360, NDB2, AT5G12150,
AT1G58007, WRI4, AT5G16230, MSL6, PERK12, ATHM3, AT3G54520, DMS11, AT2G03810, AT3G56430, AT1G42385, AT5G62460, AT4G12180, AT3G07190, AT3G11470, ABCI8, AT4G37530, HL, CIPK26, AT3G21295, AT2G06235, CYP704B1, GSTU12, GAE6, AT5G53486,
AT5G38570, HINT 2, AT1G78210, AT2G29250, AT3G13260, MMT, AT5G16070, AT5G62580, TIC, AT1G16500, CW14, AT4G24930, EMB2016, CIPK18, AT3G58440, AT2G04820, AT1G63920, AT3G08960, JAZ4, MYB60, AT2G02700, PHS2, GRP16, AT1G52140, LHT7,
AT2G42320, APRR6, AT1G44020, AT3G47120, AT3G42660, AT3G52561, HMGB5, AT5G31804, AT1G21060, OFP13, AT1G73850, AT5G49465, AT5G28635, AT1G17080, AT1G36936, MYB116, ABCB18, CM3, RBP47B, AT3G20150, FAF4, AT5G66430, ROPGEF14, PTR1, AT3G58210,
MIR391, AT5G67460, AT3G58420, AT3G56277, AT4G33440, SAUR9, AT3G21390, AT1G28060, CAM8, AT4G29680, AT1G74750, AAP3, AT5G26300, AT3G03730, AT1G43820, AT1G06930, AT2G04305, AT2G14900, AT1G07990, AT4G17585, AT4G27270, p24delta5, AT3G23420, AT1G43270, AT3G14860,
XTH8, OLEO2, AT5G63410, AT1G21925, AT5G37310, AT2G07600, AT1G69030, AT4G04150, AT2G20142, NMT1, AT3G11600, AT1G68470, AT1G03830, AT4G13200, AT5G60160, AT5G54531, AT2G36670, AT4G02610, ZFN1, AT5G38220, AT5G10990, AT4G30040, LETM1, BRXL4, AT3G28690,
PAN, MIR834, AT3G32475, AT2G25565, AT5G47860, MPK10, AT1G53635, ARI13, TH7, AT1G33680, LARP6c, MIZ1, AT5G54320, AT3G49810, SCI1, PP2-B1, PUP19, AT5G10504, TCP11, AT1G56553, KNU, AT3G46206, AT1G27620, RPL5B, AT1G21320,
AT2G40020, AT1G57690, AT1G64130, TRN2, AT5G35341, AT4G03376, AT2G27570, AT5G15995, AT4G08695, ACR3, AT1G66180, ESP, AT5G04310, MYB93, AT1G05562, AT5G54930, AT2G07240, IBM1, DiT2.2, AT1G72540, CB5LP, AT3G55020, AT1G33740, SWEET11, AT5G16030,
BCAT4, AT5G37860, AT4G00530, AT3G52240, AT3G44410, GYRA, ACA7, MIR395b, ATOEP16-2, ASP5, AT1G18265, SPPL4, TAF4B, AT3G28155, ENP, RTL3, AT1G24560, PS1, AT1G69190, AT4G19360, ELP2, TBL5, AT3G59068, AT5G24200, AT3G31996,
AT2G02900, ACLA-1, POLGAMMA1, AT1G48422, AT3G05675, AT1G04360, AT2G14692, EXPA22, TBL41, AT1G54620, ATG6, AT5G11970, AT5G24610, AT2G06140, ARF9, EXP3, AT3G56870, SUC1, AT1G70470, AT2G18240, AT2G37478, AT2G45126, ICR1, AT5G47400, AT2G21560,
AT5G35375, AT1G35210, TIFY8, AT1G55475, AT1G14090, ATSMC2, BPA1, AT2G15850, APT3, QS, AT1G50730, TRM9, AT5G36297, MIR825, AT4G06640, AT5G25960, AT2G23985, BR6OX2, AT1G45140, BRS1, AT4G14358, AT5G19720, AT5G25040, AT4G38890, AT5G17730,
AT1G49420, AT3G44955, AT5G41400, AT1G48180, ACR11, SBH1, Prx37, CYP38, UBP20, AT5G40470, AT3G46420, AT3G28420, AT5G67020, AT2G33620, KOB1, PDF2.1, AT4G13050, AT2G34290, GRF11, AT3G43522, AT1G18191, AT2G07020, AT3G03456, AGL103, AT3G52527,
EMB1080, CBF4, AT5G03330, CIB22, ROPGEF5, MLH1, AT5G50340, GATA5, ATHB54, AT2G42170, AT1G36420, AT1G55550, AT5G38212, AT2G04580, ALA3, HAP8, AT2G16410, AT5G59350, AT5G08660, AT4G06583, AT2G16860, AT3G49230, DMP2, AT2G02290, AT5G30380,
AT5G50330, AT1G77580, AT1G37057, AT1G72490, RR3, AT1G03340, UGT72E2, XTH29, SUF4, AT5G37175, GLX1, AT1G79170, AT2G03650, AT3G44235, ATL4H, ESE2, AT4G03490, AT4G17410, AT3G02750, WRKY55, EMB2729, AT1G20820, ARF19, AT3G59080, UND,
CAM5, TAR2, GSTU5, AT3G42836, AT2G25770, AT1G16310, AT4G29050, AT4G14730, THE1, ERH3, AT5G47800, AT5G21100, AT3G27825, HLL, AT1G21660, AT1G16700, AT5G55690, AT3G62360, PRPL11, SIP1, PYL10, ArRABA1h, MYB16, AT3G05770, AT1G35143,
HMA2, AT2G03180, AT2G11005, FLS6, AT2G04650, AT1G48330, AT1G20823, AT2G15870, AT3G25970, AT4G29450, STN1, AT1G70220, AT2G23710, BOU, GSL11, AT2G04041, AT2G23118, AT5G40140, SRF1, MYB1, EMB3142, AT4G00880, AT5G42350, AGAL1, AT1G75880,
AGL13, FDH, GPT1, PCN, AT2G26190, AT1G24130, CNGC5, AT5G63520, LAC12, PPOX, ILL1, LPA1, CID7, AT3G48060, AT4G13360, AT1G02490, AT2G47020, AT4G10200, FIB2, AT5G53420, AT3G62900, AT3G20930, AT4G03823, AT4G37110, AT5G44520,
AT2G17460, AT1G70870, bZIP43, AT2G32788, AT2G06165, MYB28, AT2G14830, AT5G38393, AT4G24420, AT1G66870, AT3G42542, AT3G30705, AT3G30250, AT2G04090, AT2G38150, AT4G03926, AT1G78922, AT4G20840, CLPP3, AT5G60610, AT2G18070, NAP5, NAC085, MED22B, AT2G37930,
TT4, AT5G06670, AT1G02380, AT5G28450, AT5G09460, AT1G70130, AT2G43871, AIL6, AT1G14755, PPDK, AT1G61255, AT2G10614, AT5G35602, AT3G61090, TPR5, AT5G44730, CESA5, AT1G48598, AT2G30820, RPH1, AT3G62270, AT2G34585, DRH1, AT3G12370, AT1G23201,
FAH1, AT4G32295, AT2G03790, AT2G23940, GSTU9, AT5G54240, AGL91, AT2G24650, AT2G41170, AT5G50805, AT5G44660, AT3G10130, AT3G08600, AT5G37875, AT2G37910, ATB BETA, AT5G32450, ALDH7B4, EMB2107, AT2G29610, PUP11, AGP10, CYS1, CYP88A3, PFA-DSP1,
AT1G13240, AGO5, AT3G12900, AT4G22160, RH39, UGD2, AT5G49430, AT1G53380, CAX5, AT4G13530, AT4G32340, PIP, DL1E, JAG, AT1G01320, AT3G15250, AT1G04150, EIF4B1, NAC090, CSY5, FRS3, AT3G42178, AT2G41835, CRK11, AT3G30335,
AT4G28400, AT3G22968, AT4G18530, AT4G37900, AT5G59330, AT5G11020, GH9B1, MEE62, AT5G66817, HB16, QUA3, AT3G11960, AT3G27420, GTL1, SHOT1, CBL2, AT1G44045, RFNR1, AT1G02150, AT1G48870, AT3G21290, AT2G18780, iqd21, AT3G54290, AT2G34350,
BBX30, AT4G02140, AT4G01920, AT3G28160, AT1G62290, AT5G24260, MLO8, AT4G14403, AT3G61310, AT3G54740, AT5G15520, AT3G58330, LACS2, AT1G03670, FNR2, AT1G09575, AT5G33270, AT4G06537, NET1D, AT1G11125, AT1G57550, AT2G07791, AT1G23980, AT3G15330, MYB0,
EDA14, AT4G08830, AT4G01516, AT5G15940, AUF1, AT5G26290, CYP94B3, AT2G35170, AT3G54210, AT4G39420, KCS19, AT4G30260, AT3G08930, AT2G11600, AT2G44040, AT2G45750, AT1G75000, AT3G42837, AT2G15025, AT1G17680, AT5G09540, AT1G20380, AT1G65810, AT3G05415, AT5G37070

Transcription factor: OBP1 (AT3G50410)
